Relations of Homo sapiens SSBP4 in curated interaction databases, through Pathway Commons

SSBP4 interacts with APEX1 (BioGRID) [PMID 28986522]; BCL9 (BioGRID) [PMID 24981860]; BCL9L (BioGRID) [PMID 24981860]; CBFA2T3 (BioGRID) [PMID 26593974]; CRYAA (BioGRID) [PMID 24453475]; EP300 (BioGRID) [PMID 30110629]; GM2A (IntAct/BioGRID) [PMID 26186194, 28514442, 33961781]; IDI2 (IntAct/BioGRID) [PMID 26186194, 28514442, 33961781]; IL36RN (IntAct/BioGRID/HPRD) [PMID 16189514, 32296183]; ISL1 (IntAct/BioGRID) [PMID 20211142, 24981860, 26186194, 28514442, 33961781]; ISL2 (IntAct/BioGRID) [PMID 26186194, 28514442, 33961781]; LDB1 (IntAct/BioGRID/HPRD) [PMID 16189514, 24981860, 26186194, 28514442, 32296183, 33961781]; LDB2 (IntAct/BioGRID) [PMID 20211142]; LHX1 (IntAct/BioGRID) [PMID 26186194, 28514442, 33961781, 35140242]; LHX2 (IntAct/BioGRID) [PMID 33961781, 35140242]; LHX3 (IntAct/BioGRID) [PMID 33961781, 35140242]; LHX4 (IntAct/BioGRID) [PMID 26186194, 28514442, 33961781, 35140242]; LHX6 (IntAct/BioGRID) [PMID 26186194, 28514442, 33961781, 35140242]; LHX8 (IntAct/BioGRID) [PMID 26186194, 28514442, 33961781, 35140242]; LHX9 (BioGRID) [PMID 26186194, 33961781]; LMO1 (BioGRID) [PMID 33961781]; LMO2 (IntAct/BioGRID) [PMID 28514442, 33961781]; LMO3 (BioGRID) [PMID 33961781]; LMO4 (IntAct/BioGRID) [PMID 26186194, 28514442, 33961781]; LMX1B (IntAct/BioGRID) [PMID 26186194, 28514442, 33961781].
SSBP4 interacts with MBNL1 (IntAct/BioGRID) [PMID 26186194, 28514442, 33961781]; MFAP4 (BioGRID) [PMID 33961781]; MOV10 (BioGRID) [PMID 22658674]; MYO15B (BioGRID) [PMID 32296183]; NUDCD1 (IntAct) [PMID 29021621]; PAX7 (IntAct/BioGRID) [PMID 35140242]; PDCD11 (BioGRID) [PMID 33961781]; PICK1 (BioGRID) [PMID 33961781]; PIK3R3 (IntAct/BioGRID) [PMID 32296183]; PIN1 (IntAct/BioGRID) [PMID 21516116, 32296183]; PPME1 (BioGRID) [PMID 33961781]; PYGO1 (IntAct/BioGRID) [PMID 24981860]; RBM14 (BioGRID) [PMID 35271311]; SPG21 (IntAct/BioGRID) [PMID 32296183]; SSBP2 (IntAct/BioGRID) [PMID 24981860, 26186194, 28514442, 33961781]; SSBP3 (IntAct/BioGRID) [PMID 24981860, 26186194, 28514442, 30833792, 33961781]; TFAP2B (IntAct/BioGRID) [PMID 20211142]; TLE3 (BioGRID) [PMID 37689310]; TOP3B (BioGRID) [PMID 35748872]; TRIM33 (IntAct/BioGRID) [PMID 20603019]; ZYG11B (BioGRID) [PMID 33961781].